tenosynovial giant cell tumor
Rattus norvegicus, Rat Genome Database disease ontology annotations

A tumor arising in the SYNOVIAL MEMBRANE; SYNOVIAL BURSA; or TENDON sheath. It is characterized by OSTEOCLAST-like GIANT CELLS; FOAM CELLS; pigmented HEMOSIDERIN-laden MACROPHAGES and inflammatory infiltrate. It is classified either as diffuse or localized tenosynovitis.

Identifier: DOID:314
Synonyms: fibrous histiocytoma of tendon sheath; giant cell tumor of tendon sheath; giant cell tumor of tenosynovium; giant cell tumour of tendon sheath; Giant cell tumour of Tenosynovium; Localized Giant Cell Tumor of the Tendon Sheath
Parent terms: is a benign giant cell tumor; is a synovitis; is a tendinitis
Evidence codes: ISO sequence orthology

Genes annotated directly (1):
- Hnf1b (HNF1 homeobox B): ISO from CTD PMID:39887605
